Organism: Rattus norvegicus
Source: Rat Genome Database disease ontology annotations
Evidence codes: ISO sequence orthology

Genes annotated directly (33):
- Abcc9 (ATP binding cassette subfamily C member 9): ISO from ClinVar PMID:22608503
- Ccdc78 (coiled-coil domain containing 78): ISO from ClinVar PMID:25741868
- Ccnd2 (cyclin D2): ISO from ClinVar PMID:24705253
- Cftr (CF transmembrane conductance regulator): ISO from ClinVar PMID:12955726
- Clcn1 (chloride voltage-gated channel 1): ISO from ClinVar PMID:10737121
- Col4a1 (collagen type IV alpha 1 chain): ISO from ClinVar PMID:23225343
- Cyp24a1 (cytochrome P450, family 24, subfamily a, polypeptide 1): ISO from ClinVar PMID:21675912
- Dmd (dystrophin): ISO from ClinVar PMID:16770791
- Dnmt3a (DNA methyltransferase 3 alpha): ISO from ClinVar
- Dync2i1 (dynein 2 intermediate chain 1): ISO from ClinVar PMID:25741868
- Eda (ectodysplasin-A): ISO from ClinVar PMID:16583127
- Ercc6 (ERCC excision repair 6, chromatin remodeling factor): ISO from ClinVar PMID:25741868
- Gcg (glucagon): ISO from CTD PMID:7192515
- Hhat (hedgehog acyltransferase): ISO from ClinVar
- Hnf1a (HNF1 homeobox A): ISO from ClinVar PMID:25741868
- Kcna1 (potassium voltage-gated channel subfamily A member 1): ISO from ClinVar PMID:28492532
- Lama2 (laminin subunit alpha 2): ISO from ClinVar PMID:25741868
- Mme (membrane metallo-endopeptidase): ISO from ClinVar PMID:25741868
- mt-Nd6 (NADH dehydrogenase 6, mitochondrial): ISO from ClinVar PMID:25741868
- Nsd2 (nuclear receptor binding SET domain protein 2): ISO from ClinVar PMID:25741868
- Oxt (oxytocin/neurophysin I prepropeptide): ISO from CTD PMID:2444298
- Poc1a (POC1 centriolar protein A): ISO from ClinVar PMID:25741868
- Pten (phosphatase and tensin homolog): ISO from ClinVar PMID:25741868
- Pyroxd1 (pyridine nucleotide-disulphide oxidoreductase domain 1): ISO from ClinVar PMID:25741868
- Ryr1 (ryanodine receptor 1): ISO from ClinVar PMID:20583297
- Sbf1 (SET binding factor 1): ISO from ClinVar PMID:25741868
- Scaf4 (SR-related CTD-associated factor 4): ISO from ClinVar PMID:25741868
- Scn10a (sodium voltage-gated channel alpha subunit 10): ISO from ClinVar PMID:25741868
- Scn1a (sodium voltage-gated channel alpha subunit 1): ISO from ClinVar PMID:14738421
- Slc20a2 (solute carrier family 20 member 2): ISO from ClinVar PMID:23334463
- Slc38a8 (solute carrier family 38, member 8): ISO from ClinVar PMID:25741868
- Spg11 (SPG11 vesicle trafficking associated, spatacsin): ISO from ClinVar PMID:25741868
- Tfg (trafficking from ER to golgi regulator): ISO from ClinVar PMID:22883144

Further genes annotated to more specific terms (11):
- Bche (butyrylcholinesterase)
- Nod2 (nucleotide-binding oligomerization domain containing 2)
- Fbn2 (fibrillin 2)
- Myh8 (myosin heavy chain 8)
- Il6 (interleukin 6)
- Crebbp (CREB binding lysine acetyltransferase)
- Klhl7 (kelch-like family member 7)
- Clcf1 (cardiotrophin-like cytokine factor 1)
- Opa1 (OPA1, mitochondrial dynamin like GTPase)
- Crlf1 (cytokine receptor-like factor 1)
- Slc25a42 (solute carrier family 25, member 42)

Disease: Spasm
An involuntary contraction of a muscle or group of muscles. Spasms may involve SKELETAL MUSCLE or SMOOTH MUSCLE.
Identifier: DOID:9006743
Synonyms: Ciliary Body Spasm; Ciliary Body Spasms; Generalized Spasm; Generalized Spasms; Muscle Spasm; Muscle Spasms
Parent terms: is a Neuromuscular Manifestations
Child terms with annotated genes: Behr syndrome (1); Trismus (9); Hemifacial Spasm (1)
